Organism: Mus musculus (genes given as human orthologs)
Source: Harmonizome dataset Allen Brain Atlas Adult Mouse Brain Tissue Gene Expression Profiles
Set type: tissue
Association: gene-tissue associations by differential expression of gene across tissues
Measurement: gene expression by in situ hybridization

High expression (608):
GRAMD1A ANKRD2 SHCBP1L IL27RA PMCH CCL24 ZBTB5 EPO ZNF519 C4orf33 HCRT TRIP6 ORMDL1 GPR50 RD3 EEF2KMT SELP AMHR2 MOSPD2 DAPL1 NEMP2 ADCY7 NAGS TLR9 DARS2
SULT2B1 ADRA2A REV3L NKAIN2 RAB39B PSMG1 NENF YOD1 TRHR MSH4 ITGA10 CPLANE1 ASCL2 TAOK2 ALK MAP1S ITGB6 LIN28B RALB ANKRD22 FAM53C OOEP RIPK2 RRM2B AIMP1
ABRACL SYCE3 EHHADH ITGAD PITHD1 PAPLN ATOH1 CRYBG2 TBPL2 POLDIP3 GUCD1 TMEM150B ADAM21 SYPL2 TRAPPC14 OS9 NTPCR THAP4 POLR1D PKD1L1 SERINC4 PHRF1 VPS28 CISH CYP1A1
LY96 RNF224 PIK3IP1 ATXN7L3B URI1 MMRN1 KDELR2 NAA20 TFR2 PIGL GART NAPEPLD GPALPP1 IFI44L GASK1A STK31 RAB27B AP1G2 GNB3 XPC DAB2 LRRC10 BRD1 RFC5 CIB2
CTXN2 CFAP77 ZSCAN20 ZNF112 RDH12 DDX55 ALDOC RPL3L TMX1 RMDN2 PRPF19 ALDH1A3 ATAD5 MTX2 NR5A1 BCAP29 UCHL3 HOGA1 GNAI2 USP29 FOXM1 S100A13 WFDC5 LRRC15 EIF3H
XRRA1 BMPER RXFP3 MOSMO IBA57 SLC1A4 WNT16 PHF13 SLC44A2 ZMYM5 TACR3 SART1 EBPL SSR4 VAX1 LGALS12 SLC16A3 MMP20 NSUN6 PAK1IP1 TOP3A RRP7A TENT5A XIRP2 GALNS
LRRC72 DNAJB8 GRAP ANKRD9 PHOSPHO2 COLEC11 ULK3 FDX1 MCEMP1 IFIT1 BICDL2 CPSF4 GREM1 TNFRSF13C TDRD6 CCT5 RASSF1 BAG2 ZNF407 UTP14C TLL2 NIPAL4 FBXO17 DICER1 RPS27A
C5 DNAJC10 TPO PCYOX1 CSN2 CHRM5 COL6A6 PRRX1 LARS2 TMEM183A WSB1 CIB3 ALPK3 ASIC3 SLC16A5 FEZF1 MGAT2 PASK RBM6 CHD1L CDK5RAP3 TBC1D10C TLX2 N4BP1 PSPN
RSPH3 RAVER1 RPL31 PRELID1 DACH2 AMY2B ZNF25 PFN4 PEX3 ECEL1 TMX4 ANKRD1 EFNA2 FMNL3 BLOC1S2 ANAPC5 KLHL21 NOPCHAP1 ADAM30 HAP1 BBS1 TBC1D8B BAK1 SCN7A PARP8
AFP AKR1C4 MRPL37 NEU2 CHAF1B ACADSB RPP40 SENP7 STAG3 RAB3IL1 IFNLR1 ANKRD65 HOXA10 NPVF TNFRSF10A C1QTNF7 USP27X ZCCHC3 AGMO PRRT4 AP4M1 UCN3 CUTC COX19 APOA5
CPB2 PACC1 NMRK1 PRPF4 OTX1 CD300LD TEX22 OXT SLIRP CPXM1 NEUROG3 RPS15 ZNF267 ARVCF MAPK1IP1L IL13RA2 CEACAM20 PRPSAP2 NEO1 C9orf40 MTTP COL22A1 KIFAP3 DDX24 TYW1
POT1 HSPE1 CCDC138 MTIF2 ELF1 LOC728392 UNC93A MAIP1 CYBB SPX INTS3 GALNT2 SLC37A1 PXYLP1 SLC9B2 IRF8 DYNC2H1 EPPIN-WFDC6 WRNIP1 RNF186 EPCAM ERG NHS OTP NR0B1
PRAP1 ANKRD34A SZRD1 LOC101929327 RFXANK HOXA4 ALX1 RS1 PLA2G1B AGXT2 KIF15 CDH4 CLEC4G BTBD7 ARHGAP27 CHCHD1 ALDH3B1 FAH MYG1 ASB7 SLC12A4 NDFIP1 GPLD1 CRYZL1 WTIP
SEMA4F MARCHF3 MCFD2 LGALS8 GEMIN6 MRM2 CMTR1 ADAMTS15 ONECUT1 REXO2 SPATA24 MESD FTSJ3 NEU3 PSME1 MEMO1 TRA2B IFNE MMP7 RHBDL1 UPP2 HOXB1 MRPL50 CDC7 BLCAP
SNAPC1 TIMM29 MRPL43 GPS1 CYYR1 TLN2 FAM209B RAD9B B3GNT1 SMAD5 CAPN6 CLEC1B DEDD RWDD3 TTC5 CD180 LSM1 GRPR ARHGEF15 ALDH18A1 AURKC RGR PLAC8 PCDH8 CEP68
PNMA8B MORC3 ARID3A VWC2 RPN2 NOS3 NUP58 LIMK1 ALX3 CPA4 SHE PLAAT1 MARCO SDHA ZBTB21 CDR2L SUFU NGB XPO1 EEF1G DNAJB9 SRSF1 FAIM GYS2 CBX7
ASPM ADAM17 MINAR2 MAGOHB PDXK DAXX HIP1R RUNX3 RPP30 BYSL EPHX3 PRMT1 STOX1 TXNDC17 KRT8 DEFB116 ART5 TGFB1 RP1L1 ARMC2 PRF1 ESYT3 ANAPC4 EED ASAH1
FXYD6 SEC61A2 ACMSD ITGA8 CYP2E1 USP34 PPY GALNT5 LYPD5 ZAN ZBTB34 WDR12 VPS72 PLOD2 NTSR2 NIPAL3 ALDH1B1 SLC22A17 PROM1 BANK1 GALR1 CD163 FBXO10 MGAT4A ZFYVE16
LIN9 PPP1R14C CIRBP MCM8 TRO PARM1 CD99L2 EPM2AIP1 RNASEK PCDH9 EMC8 PGRMC1 CHSY1 RTL5 KLHL36 DYNC2LI1 ZNF879 BCAM OR8D4 PRSS50 FBXL20 SMG7 TFAP2B FGFRL1 SLC35F2
DES CST5 ZFR CTTNBP2NL DYNLRB1 SIGIRR NMUR2 SHC2 HMCN1 TMEM87B SSC5D STXBP4 SLC13A5 SSR1 ATG2B TRABD GANAB TMEM121 LMOD3 ATG16L2 C9orf152 GPR101 GRID1 MBOAT7 ALDOB
CLPP CHMP6 KCNK7 CDHR2 ST7 LRIT2 UQCC2 ASB15 USP11 ITIH1 GRTP1 CPA5 TBXT PCSK1 ACP6 FAM149A ATE1 TMEM258 TIMP2 ZNF226 SERP2 PDS5B TCHHL1 RTL3 CNPY3
NCAPG HSPA13 TPMT ADGRG1 ERP29 CHD5 LYPD6 DNMT3L PAFAH1B2 DRC10 TP73 MKNK1 ZCCHC18 CLCA4 PLA2G6 QRFP SLC8A3 SH3BP5L PPM1N MICOS13 NRXN1 LOC102288414 ZPBP SNCAIP MARCHF7
CCDC15 GLIPR2 OR5A1 RPL11 SHMT1 TNFRSF8 ECHDC1 CD300LB RHBDD2 PLEKHA3 ISL1 GUCY2F ADCK5 TMEM126A PNOC PUSL1 LARGE2 GOSR1 TRIM66 C17orf58 DOCK6 NRSN2 GIMAP8 OR1I1 VSIG10L
NAT8B SPEM2 GALNT1 ATP13A4 CTH KDM5A PGLS DEPTOR FAM50A TAS2R16 GTF3C2 NHLH1 SST NT5C BPI MPV17L2 TEDDM1 C3orf70 DMAC2L ADAMTS3 MXD3 RNF25 FAM221B GHRL SPINK1
ATP1B4 RPAP1 FAM174C ADISSP SIM1 FBXO3 GPR149 CD46

Low expression (533):
ZNF770 OTOP1 A4GNT CFLAR ANKRD12 LRRTM3 MAPK14 SLC25A46 LSR OSM MMP8 SMAD3 ADAT2 HERPUD2 F7 ADTRP TRIM6 TTLL6 RBPJ FBXO46 SUCNR1 CCR9 CCDC157 C8B CLEC16A
TBP PPP1R14D GBP6 DUSP12 LRP4 GPHB5 EQTN PRR29 CCR3 C12orf42 AADACL4 EPHA2 GARIN5B FAM90A1 ZAR1 ZNF438 NELFE C19orf67 ASCC1 CFAP251 BDKRB2 HES2 SMAD6 GPR157 AHDC1
ZC3H4 HMGCL HK3 POP5 FHIP1A STARD13 MDFIC GNA13 NFATC4 POP7 PADI1 PDE6A MLXIPL IGFBP6 C3 FAM171A2 RASEF PLEKHG5 CPA2 LRRC39 DNA2 SGMS2 IER5 PPP4R3B FAF1
ERF TBXA2R PCGF3 BHLHA9 MAN1C1 PRPF8 ANG ACTN4 SNX17 PARP10 RSPO4 MANBAL MYO5B CFL2 ECRG4 MFRP KATNIP HEPH WRN MAGEB18 METTL4 HARBI1 DIO3 TMEM42 ITGB4
MIX23 BLM ARHGEF19 SYVN1 SPECC1 MED26 POLR1F POLL CYP4A11 PSENEN IL31RA PCYT1A PCK1 F2RL3 HSPB1 SERPIND1 AMBN NOX1 NLRP2 NUP214 MYBPHL SCN11A C11orf86 DIABLO CENPO
LRRC56 UBTD2 ADORA1 ETFB KCTD6 KIF9 IRAK4 HOATZ APOL2 NCF1 TRIM33 NETO2 SLCO4A1 LIAT1 CABCOCO1 CA5B TMEM232 FCMR PIGO FBXO24 PTCD3 UBAC1 SLC37A4 MAN2A1 TKTL2
GPR150 MTHFD1L ERBB2 CPLX3 CDKN3 ZDHHC13 NUDT22 APOA4 PCIF1 HYAL2 SLC37A2 KDM7A CAPN1 CYB5D2 ULK1 ARL13B MZB1 SUN2 PSD4 IFNGR2 GMPPB PEX26 PP2D1 DNAI1 SPIC
GPCPD1 POMT1 USF3 DCPH1 TRDMT1 POFUT4 ZMYM1 LRRC10B ZDHHC3 HSPB2 JMJD6 IRF4 LYPD8 NDUFAF4 OAZ3 MLLT10 FAM149B1 TNFSF12 CSTF1 MFSD8 RBIS MTFP1 KLHL27 PPARGC1B RUSC2
G6PC2 LYG1 ACOT4 S100A14 ELOVL2 OR1M1 IKZF5 PRKAG1 BTBD2 TPCN1 RTL4 MRPS2 PRICKLE3 IL25 AREG NOBOX LRCH4 SLAIN2 CPXCR1 SOAT1 NHP2 TRIM71 DNM2 NAALADL2 TRADD
ZNF282 ASGR1 KANK2 TG GATA6 EIF5B COL5A1 RDM1 ACAT2 EAF1 CYP4F8 ALG1 IZUMO3 EGLN3 SLC36A3 NEK6 PKIB ADGRG3 HEPACAM2 UNC50 LDLRAD3 XYLB SCTR CCDC166 MRPL4
CD7 FBXW7 IL13 SELENOO RAPGEF5 RGS1 TP63 INTS6L SOCS4 RIBC1 PODN GPX6 LRBA PRMT2IP TM4SF4 RPF1 OSR1 RGS14 MOB3C ACKR4 SPATC1 SCNN1B OXA1L STPG3 CST9L
C15orf61 NECAP2 PXMP4 SMIM7 SKA2 LOC101928761 TSEN54 GPR18 ST3GAL6 WDR27 SLC46A1 TREML1 PDLIM4 GPX7 AK7 RAB11B RRAGD MRGPRX1 AGTR1 NKAP LTB ABCA6 PRRG2 MYOG CBY2
TIPRL KERA PAIP1 PHF21A PAQR9 RNF182 TBC1D22A ZNF274 MAPK13 CCNA1 OTC DPP3 AOAH FUT2 SLC26A4 RNF19A CDCP1 LRRIQ3 CLEC4F EPHX4 IFT20 CPS1 CCNY NOTCH1 SHISAL2B
SYT8 ACTR6 TBX22 PHLDA2 KRT25 WASHC5 TMED5 CD2 FBXO27 USP42 GXYLT2 IGSF3 CHLSN ASB11 DGKZ RHBDF2 STAB2 FABP6 LRG1 PTGIR USP44 MRPL55 DDIT4 DPPA2 CPB1
CCNO PCCB KYAT3 KLHL31 ZFAND2B SLC35C1 KLHL6 FUT1 GLCCI1 LZTS2 RFT1 S100A3 CARNS1 ABHD16B MAP3K13 PABPC4L DUOXA2 SLC38A9 LPIN3 COL20A1 NUP62 TMED6 ZNF22 STAR SF3B3
ABCD2 DOCK8 FAM3B THEM6 TFDP2 ASTE1 SESN2 REEP4 RNF181 CCDC93 NKIRAS2 WDFY2 ATP2B3 ZNF235 PTCHD3 PBK MFAP4 GRIN2A TUBD1 POLR2H SUPT4H1 ADGRA2 ACTC1 LZIC C8A
DPM2 SLC17A7 SLC35D4 PIBF1 MYH13 SORBS1 CD40LG KCNK6 C1orf53 GAB3 MESP1 DUSP29 PRRG1 TAFA4 ZNF426 POLR1B CCL19 TICAM2 ACTG2 CCNE1 SPATA3 ABCA1 IFT46 SAXO2 GLT1D1
CCDC174 CTBS ROBO4 HLTF IKBKB CREM BOP1 ARL6IP6 MAGEA10 SCUBE1 SP7 C1QTNF5 RAB3IP KHDC4 CENATAC EFCAB14 VNN1 GABPB2 OCSTAMP STC1 MED23 MLXIP TMEM60 GNB5 SNTB2
SFRP1 SBSN IL10RA PACSIN3 PCDHGA6 BZW2 TRIM47 C11orf52 FAM228B MCU EIF1AD CLEC12B FPR2 OR11A1 COX10 POLD3 IL9R ZBTB48 ANKLE1 C5orf52 TTC16 INPP5D SF3B4 TRAK1 BARX1
UBE2G1 TLE3 FSTL3 IFT88 SLC22A12 SELENOI ZNF174 HTRA1 PABPC1 GAPDH NT5C1A LIPI FBXL14 ZBTB45 ROPN1L P2RX4 STX6 FPGT EGFL6 TMEM106A RABGAP1 SCUBE3 GPR84 UBQLN3 REPS2
NEK5 MARCHF2 GNPTAB PRCP MLLT6 MELTF ESPNL CCDC126 BAZ1A DPH1 ZWILCH TUFT1 FSTL1 NRN1L PGBD1 TRIM35 CHST15 C11orf87 PRRT3 KRT79 PRDM15 LGI2 AIRE ZNF513 CLN8
CPN1 MUC5B ATF7IP2 TIGAR SLC30A8 DDX19A NOL10 DIAPH1

Gene set: paraventricular nucleus, lateral part
